Gene set: HP_OSTEOMALACIA
Species: Homo sapiens
Database: MSigDB 2026.2.Hs, Human Phenotype Ontology
Description: Osteomalacia. Osteomalacia is a general term for bone weakness owing to a defect in mineralization of the protein framework known as osteoid. This defective mineralization is mainly caused by lack in vitamin D. Osteomalacia in children is known as rickets. [https://orcid.org/0000-0002-0736-9199]
Exact source: HP:0002749

Members (26):
ABCC6, ALPL, ANTXR2, AP2S1, ATP7A, ATP7B, CLCN5, CYP27B1, CYP2R1, DMP1, EHHADH, ENPP1, FGF23, GATM, GNAS, NDUFAF6, OCRL, PHEX, RNU4ATAC, SKOR2, SLC2A2, SLC34A1, SLC34A3, SLC4A1, SYK,
VDR
